# protein-DNA complex assembly (GO:0065004)

Organism: Caenorhabditis elegans
Source: WormEnrichr library GO Biological Process 2018
Set type: genes annotated to a Gene Ontology biological process

Genes (22):
his-74, chaf-2, his-2, cpar-1, his-40, his-39, his-69, his-72, his-73, rad-51, his-4, his-48, his-11, F20D6.9, his-41, his-71, his-70, chaf-1, hcp-3, F30F8.10, sdc-3, ZC155.2
